# STX6

Organism: Homo sapiens
Source: Harmonizome dataset Pathway Commons Protein-Protein Interactions
Set type: interacting protein
Association: protein-protein associations from low-throughput or high-throughput protein-protein interaction data
Measurement: association by data aggregation

syntaxin 6.  (NCBI Entrez Gene Database, 10228)

Genes (39):
ADRA1A, ADRA1B, ADRA2A, ADRA2B, ADRA2C, CSGALNACT1, EEA1, GNA11, GOPC, MARCHF2, NAPA, NAPB, NAPG, NSF, PTPN9, SCAMP5, SCFD1, SLC6A2, SNAP23, SNAP29, STX12, STX16, STX4, STX7, STX8,
UBC, VAMP2, VAMP3, VAMP4, VAMP7, VAMP8, VPS11, VPS18, VPS51, VPS52, VPS53, VPS54, VTI1A, VTI1B

Link: http://www.ncbi.nlm.nih.gov/gene/10228
